Organism: Homo sapiens
Source: Enrichr library Tabula Sapiens
Set type: marker genes of a cell type
Resource: https://tabula-sapiens-portal.ds.czbiohub.org/

Genes (100):
- ACTA2 (actin alpha 2, smooth muscle)
- ADAMTS1 (ADAM metallopeptidase with thrombospondin type 1 motif 1)
- ADIRF (adipogenesis regulatory factor)
- APOE (apolipoprotein E)
- B2M (beta-2-microglobulin)
- BTG1 (BTG anti-proliferation factor 1)
- C11orf96 (chromosome 11 open reading frame 96)
- CALD1 (caldesmon 1)
- CEBPD (CCAAT enhancer binding protein delta)
- COL1A2 (collagen type I alpha 2 chain)
- CST3 (cystatin C)
- DSTN (destrin, actin depolymerizing factor)
- EEF1A1 (eukaryotic translation elongation factor 1 alpha 1)
- EIF1 (eukaryotic translation initiation factor 1)
- FOS (Fos proto-oncogene, AP-1 transcription factor subunit)
- FTH1 (ferritin heavy chain 1)
- FTL (ferritin light chain)
- GADD45B (growth arrest and DNA damage inducible beta)
- GSN (gelsolin)
- H3-3B (H3.3 histone B)
- IFITM3 (interferon induced transmembrane protein 3)
- IGFBP5 (insulin like growth factor binding protein 5)
- IGFBP7 (insulin like growth factor binding protein 7)
- JUN (Jun proto-oncogene, AP-1 transcription factor subunit)
- LGALS1 (galectin 1)
- MGP (matrix Gla protein)
- MT-ATP6 (mitochondrially encoded ATP synthase 6)
- MT-CO1 (mitochondrially encoded cytochrome c oxidase I)
- MT-CO2 (mitochondrially encoded cytochrome c oxidase II)
- MT-CO3 (mitochondrially encoded cytochrome c oxidase III)
- MT-CYB (mitochondrially encoded cytochrome b)
- MT-ND1 (mitochondrially encoded NADH dehydrogenase 1)
- MT-ND2 (mitochondrially encoded NADH dehydrogenase 2)
- MT-ND3 (mitochondrially encoded NADH dehydrogenase 3)
- MT-ND4 (mitochondrially encoded NADH dehydrogenase 4)
- MT2A (metallothionein 2A)
- MYH11 (myosin heavy chain 11)
- MYL6 (myosin light chain 6)
- MYL9 (myosin light chain 9)
- NR2F2 (nuclear receptor subfamily 2 group F member 2)
- NR4A1 (nuclear receptor subfamily 4 group A member 1)
- PTMA (prothymosin alpha)
- RGS16 (regulator of G protein signaling 16)
- RGS5 (regulator of G protein signaling 5)
- RPL10A (ribosomal protein L10a)
- RPL11 (ribosomal protein L11)
- RPL12 (ribosomal protein L12)
- RPL13A (ribosomal protein L13a)
- RPL18 (ribosomal protein L18)
- RPL18A (ribosomal protein L18a)
- RPL19 (ribosomal protein L19)
- RPL21 (ribosomal protein L21)
- RPL28 (ribosomal protein L28)
- RPL29 (ribosomal protein L29)
- RPL3 (ribosomal protein L3)
- RPL30 (ribosomal protein L30)
- RPL32 (ribosomal protein L32)
- RPL34 (ribosomal protein L34)
- RPL35A (ribosomal protein L35a)
- RPL37 (ribosomal protein L37)
- RPL37A (ribosomal protein L37a)
- RPL39 (ribosomal protein L39)
- RPL41 (ribosomal protein L41)
- RPL7A (ribosomal protein L7a)
- RPL8 (ribosomal protein L8)
- RPL9 (ribosomal protein L9)
- RPLP1 (ribosomal protein lateral stalk subunit P1)
- RPLP2 (ribosomal protein lateral stalk subunit P2)
- RPS11 (ribosomal protein S11)
- RPS14 (ribosomal protein S14)
- RPS15 (ribosomal protein S15)
- RPS15A (ribosomal protein S15a)
- RPS16 (ribosomal protein S16)
- RPS18 (ribosomal protein S18)
- RPS19 (ribosomal protein S19)
- RPS2 (ribosomal protein S2)
- RPS23 (ribosomal protein S23)
- RPS24 (ribosomal protein S24)
- RPS27 (ribosomal protein S27)
- RPS27A (ribosomal protein S27a)
- RPS28 (ribosomal protein S28)
- RPS3 (ribosomal protein S3)
- RPS4X (ribosomal protein S4 X-linked)
- RPS6 (ribosomal protein S6)
- RPS7 (ribosomal protein S7)
- RPS8 (ribosomal protein S8)
- RPS9 (ribosomal protein S9)
- S100A4 (S100 calcium binding protein A4)
- S100A6 (S100 calcium binding protein A6)
- SPARC (secreted protein acidic and cysteine rich)
- SPARCL1 (SPARC like 1)
- TAGLN (transgelin)
- TIMP3 (TIMP metallopeptidase inhibitor 3)
- TMSB4X (thymosin beta 4 X-linked)
- TPM1 (tropomyosin 1)
- TPM2 (tropomyosin 2)
- TPT1 (tumor protein, translationally-controlled 1)
- VIM (vimentin)
- ZFP36 (ZFP36 zinc finger CCCH-type)
- ZFP36L1 (ZFP36 like 1 zinc finger CCCH-type)

Gene set: Tongue-pericyte Cell
